Compound: PD227959
Species: Homo sapiens
Database: Probes & Drugs

Targets (8):
- LMNA (lamin A/C): biochemical pActivity 4.65
- PKM (pyruvate kinase M1/2): biochemical pActivity 4.6
- NPC1 (NPC intracellular cholesterol transporter 1): biochemical pActivity 5.5
- HTT (huntingtin): biochemical pActivity 4.85
- KDM4E (lysine demethylase 4E): biochemical pActivity 8.6
- FFP: biochemical pActivity 5.3
- FTL (ferritin light chain): biochemical pActivity 5.0
- RAB9A (RAB9A, member RAS oncogene family): biochemical pActivity 5.4
